microRNA set: phospholipid transport
Species: Homo sapiens
Database: miEAA, miRPathDB GO Biological process mature

microRNAs (1):
hsa-miR-1185-2-3p
